KRTAP9-1 (Homo sapiens): relations recorded in curated interaction databases

KRTAP9-1 interacts with MCM2 (BioGRID) [PMID 25963833].